Gene set: scube1
Species: Homo sapiens
Database: Harmonizome dataset GeneRIF Biological Term Annotations
Description: signal peptide, CUB domain, EGF-like 1. This gene encodes a cell surface glycoprotein that is a member of the SCUBE (signal peptide, CUB domain, EGF (epidermal growth factor)-like protein) family. Family members have an amino-terminal signal peptide, nine copies of EGF-like repeats and a CUB domain at the carboxyl terminus. This protein is expressed in platelets and endothelial cells and may play an important role in vascular biology. [provided by RefSeq, Oct 2011] (NCBI Entrez Gene Database, 80274)
Set type: biological term
Association: gene-biological term associations from literature-supported statements describing functions of genes
Measurement: association by literature curation

Genes (3):
SCUBE2 SCUBE1 DLK1
